Organism: Homo sapiens
Source: DisGeNET, all sources
Class: Neoplastic Process

Score 0.3 or more (1):
- MMP21 (matrix metallopeptidase 21)

Score below 0.1, mostly text-mined (41):
CD34 TP53 ACTB F13A1 MTOR PDGFB NKX2-1 ACVRL1 ALK FAS AR TNFRSF8 COL1A1 CCN2 CTNNB1 DES ESR1 ESR2 FOLH1 HIF1A IGF1 IGF2 IL1A IL1B KRT31
MDM2 MME MMP11 MMP12 SLPI SOX9 STK11 TGFB1 TGFBR2 HSP90B1 TTF1 VEGFA MMP23B MMP23A SQSTM1 MIR205

Disease: Cutaneous Fibrous Histiocytoma
UMLS: C0002991
